Phenotype: oxidative stress resistance: increased
Species: Candida albicans SC5314
Database: Candida Genome Database phenotype annotations
Description: The level of resistance to oxidative stress.
Child terms with annotated genes: oxidative stress resistance: increased (diamide) (3); oxidative stress resistance: increased (lithium chloride) (2); oxidative stress resistance: increased (hydrogen peroxide) (15); oxidative stress resistance: increased (menadione) (2); oxidative stress resistance: increased (1,1'-azobis(N,N-dimethylformamide)) (1)

Genes whose perturbation gives this phenotype (2):
- HAP43 (Hap43p): null, homozygous diploid, classical genetics PMID:37227051
- SSN6 (transcription regulator): null, homozygous diploid, classical genetics PMID:12581357

Further genes annotated to more specific terms (18):
- SOD2 (superoxide dismutase)
- ALO1 (D-arabinono-1,4-lactone oxidase)
- SOD1 (superoxide dismutase)
- MDR1 (Mdr1p)
- ERG251 (Erg251p)
- PEX1 (AAA family ATPase peroxin 1)
- LSM1
- SFP1 (zinc-coordinating transcription factor)
- EDC3 (Edc3p)
- PIR32 (Pir32p)
- FDH3 (bifunctional alcohol dehydrogenase/S-(hydroxymethyl)glutathione dehydrogenase)
- RAD18 (E3 ubiquitin-protein ligase)
- GEI1
- SAC6 (fimbrin)
- ATC1 (alpha,alpha-trehalase)
- CAALFM_C208100WA (uncharacterized protein)
- NTH1 (alpha,alpha-trehalase NTH1)
- TTR1 (dithiol glutaredoxin)
